ZNF606 (zinc finger protein 606)
Homo sapiens, ChEA3 tissue library, colon

Content: genes co-expressed with the factor in samples of this tissue

Co-expressed genes (300):
RP11-77K12.1, COMMD7, RP11-20I23.3, OXNAD1, BBS1, F8A3, NDUFA7, GALT, CAAP1, MARCHF3, AC104532.2, DCAF6, CHMP6, PLPBP, C1orf210, PCTP, CCDC159, PLPP6, AUP1, ATAT1, ZNF226, RNF5, PIN1, BOLA3, SLC29A3,
BLOC1S4, RP11-80H5.5, ZNF706, PRSS3, ZNRF2, C14orf119, SQOR, PRR15L, ABHD14B, DNAJC15, CCL15-CCL14, ABCC11, AC011513.3, STAM2, SUCLG1, TMED5, LRRC24, COG1, RNF146, B3GNT8, FSAF1, COPE, TMEM134, DR1, TRIP4,
C19orf53, CXCL14, GOLGA7, REEP4, RP11-561C5.4, NOL7, TMSB4XP4, RETREG3, OST4, NPHP3-ACAD11, RP11-244H3.4, FARS2, C9orf152, ZNF691, NDUFC2-KCTD14, UBE2L5, CYTH1, BORCS8-MEF2B, NUDT16L2P, AC241585.1, RP11-255H23.2, ZNF576, SLC35A4, FOLR2, LAMTOR1,
EMC4, GSS, CDK2AP2, RP11-849H4.2, SYNJ2BP-COX16, RSBN1L, PDSS2, ANKMY1, PEX16, ABHD8, TMEM98, PIK3R2, SH3BGRL3, MRPL43, DCAKD, PIP4K2C, MCEE, ATP23, POLR2I, SNURF, ISCA1, WASH3P, CDPF1, MAP1LC3A, COPS5,
MFSD8, DTNBP1, MIF4GD, RP11-371E8.4, PPDPF, PKN2, RNPC3, CARINH, SIDT1, PEX14, OTUB1, NELFE, DHRS4, RP11-196G11.1, LXN, TENT2, FKBP2, TPP1, STX5, RP5-874C20.8, TMEM143, ATF1, BRK1, BIN3, TMEM230,
SPA17, ATOH1, POMK, SPIB, OLFML3, DAD1, ETFRF1, TCN2, CUX1, NDUFA12, LGALS3, PEX11B, RPH3AL, OGDH, TAPBP, ZFP64, MANSC1, RBX1, ECD, TCHP, IQSEC2, NDUFB6, MRPL34, DDX20, GPR160,
PSMD10, STARD5, GNG5, TMEM69, RP11-404P21.8, CH507-9B2.1, MKRN2OS, RP4-613B23.5, TMEM171, PFN1, PIAS1, ALDH2, ZCCHC10, RABGGTA, TBC1D10A, AC004980.7, BTD, EIF2B1, ATP6AP1, CISD1, FLYWCH2, ADGRF3, RP11-26J3.4, GARIN5A, YIPF5,
YIPF2, SGSM3, KGD4, PARP3, ZNF767P, IFI35, ZNF687, RAB2A, TSLIG1, GAL3ST2, ATP5PF, NDUFA3, ZNF71, ANG, MTG1, SIRT7, SMIM19, PHF11, ZNF507, MAT2B, BFAR, FKBP1B, ABHD13, SMAP1, KXD1,
SOX30, B3GNT6, RP11-497H16.7, CCDC92B, TBC1D31, CTC-487M23.8, ATP6V0D1, PPP1R7, INTS4, MAGEH1, RDH5, MPV17, SLC51B, ZNF232, OSGIN1, COA4, ATP5MJ, ANO7L1, CYP39A1, CARD16, STK16, ZNF346, BRME1, METAP1, PTPDC1,
GTF2E1, CARD19, NAA38, CAMTA1, C1orf52, TTLL4, RPP25L, CST3, C20orf96, RNASE6, C19orf67, GLOD5, DPY19L2P3, JOSD2, HAUS7, GPR34, CCNT2, NXPE4, TMEM72, RP1-169K13.3, IGFLR1, GPR35, ZNF577, SNAPC2, AP3S2,
RNASE1, AIFM2, NBR2, TTC33, ARL6IP6, UBA5, TMEM176A, TPST2, EAF2, NRF1, RBKS, NDUFB4, SLC38A6, RP11-302M6.4, MSL2, FXYD1, SLC25A53, SPIDR, UFM1, LONRF3, PIN4, PRXL2B, MRFAP1L1, PEDS1, GTF3C5,
DDX49, COA3, CCR10, POU4F2, DNAJC17, NAA16, SFXN5, GATB, ZFPL1, DFFB, PIGF, EXOSC3, HOXA3, GRHL2, RANBP3, DHX16, RPS27L, CENPM, BABAM1, TMLHE, AK8, UBE2E2, ABHD11, CEACAM1, PIGR
